CYP24A1 (Homo sapiens): relations recorded in curated interaction databases

CYP24A1 interacts with ABHD10 (BioGRID) [PMID 33961781]; ACAA2 (BioGRID) [PMID 33961781]; ACSM5 (BioGRID) [PMID 33961781]; AGMAT (BioGRID) [PMID 33961781]; AK4 (BioGRID) [PMID 33961781]; AMACR (BioGRID) [PMID 33961781]; AQP3 (BioGRID) [PMID 33961781]; ATF2 (BIND) [PMID 15546613]; BSG (BioGRID) [PMID 33961781]; CBR4 (BioGRID) [PMID 33961781]; CDC20 (BioGRID) [PMID 32165494]; CREBBP (BIND) [PMID 15616580]; E2F1 (BIND) [PMID 10766737, 11799067]; E2F2 (BIND) [PMID 10766737]; E2F3 (BIND) [PMID 10766737]; E2F4 (BIND) [PMID 10766737, 11799067, 15525513, 15782160]; ECHDC2 (BioGRID) [PMID 33961781]; ECSIT (IntAct/BioGRID) [PMID 24344204]; ELP3 (BIND) [PMID 15616580]; ERBB2 (BIND) [PMID 15380516]; ETFBKMT (BioGRID) [PMID 33961781]; FAHD1 (BioGRID) [PMID 33961781]; FFAR1 (BioGRID) [PMID 33961781]; FZR1 (BioGRID) [PMID 32165494]; GCAT (BioGRID) [PMID 33961781].
CYP24A1 interacts with GPR182 (BioGRID) [PMID 33961781]; GPR45 (BioGRID) [PMID 33961781]; GPR55 (BioGRID) [PMID 33961781]; H3-3A (BIND) [PMID 15616580]; H3-3B (BIND) [PMID 15616580]; HDHD3 (BioGRID) [PMID 33961781]; HINT2 (BioGRID) [PMID 33961781]; HSD17B8 (BioGRID) [PMID 33961781]; IFI35 (BIND) [PMID 15380516]; JUN (BIND) [PMID 15546613]; MALSU1 (BioGRID) [PMID 33961781]; MRM1 (BioGRID) [PMID 33961781]; MRPS2 (BioGRID) [PMID 33961781]; MRPS24 (BioGRID) [PMID 33961781]; MRPS30 (BioGRID) [PMID 33961781]; MRPS7 (BioGRID) [PMID 33961781]; MYL10 (BioGRID) [PMID 33961781]; NAA38 (BioGRID) [PMID 33961781]; NDUFS6 (BioGRID) [PMID 33961781]; NDUFS7 (BioGRID) [PMID 33961781]; NIPSNAP3A (BioGRID) [PMID 33961781]; NIPSNAP3B (BioGRID) [PMID 33961781]; P2RY8 (BioGRID) [PMID 33961781]; POLR2A (BIND) [PMID 15899964]; PTGR3 (BioGRID) [PMID 33961781].
CYP24A1 interacts with QRSL1 (BioGRID) [PMID 33961781]; RASL10B (BioGRID) [PMID 33961781]; RBAK (BioGRID) [PMID 33961781]; RBL2 (BIND) [PMID 10766737, 15525513]; SHC2 (BioGRID) [PMID 33961781]; SLC25A10 (BioGRID) [PMID 33961781]; SMAD4 (BioGRID) [PMID 31932471]; SMARCA4 (BIND) [PMID 15616580]; SSC4D (BioGRID) [PMID 33961781]; TAF1 (BIND) [PMID 15899964]; TAFAZZIN (BioGRID) [PMID 33961781]; THEM5 (BioGRID) [PMID 33961781]; TRIM43 (BioGRID) [PMID 33961781]; TYROBP (BioGRID) [PMID 33961781]; UQCRFS1 (BioGRID) [PMID 33961781]; WDR5 (BioGRID) [PMID 33022573]; YARS2 (BioGRID) [PMID 33961781]; ZNF254 (IntAct/BioGRID) [PMID 28514442, 33961781]; ZNF764 (IntAct/BioGRID) [PMID 28514442]; ZNF785 (IntAct/BioGRID) [PMID 28514442, 33961781].